# Familial adult myoclonic epilepsy

Organism: Homo sapiens
Source: Orphanet rare diseases and associated genes

Benign adult familial myoclonic epilepsy (BAFME) is an inherited epileptic syndrome characterized by cortical hand tremors, myoclonic jerks and occasional generalized or focal seizures with a non-progressive or very slowly progressive disease course, and no signs of early dementia or cerebellar ataxia.

Associated genes (8):
- ADRA2B (adrenoceptor alpha 2B): disease-causing germline mutation(s) (gain of function), PMID:24114805
- CNTN2 (contactin 2): disease-causing germline mutation(s), PMID:23518707
- CTNND2 (catenin delta 2): disease-causing germline mutation(s), PMID:29127138
- MARCHF6 (membrane associated ring-CH-type finger 6): disease-causing germline mutation(s), PMID:31664039
- RAPGEF2 (Rap guanine nucleotide exchange factor 2): disease-causing germline mutation(s), PMID:29507423
- SAMD12 (sterile alpha motif domain containing 12): disease-causing germline mutation(s), PMID:29939203
- TNRC6A (trinucleotide repeat containing adaptor 6A): disease-causing germline mutation(s), PMID:29507423 PMID:33040085
- YEATS2 (YEATS domain containing 2): disease-causing germline mutation(s), PMID:31539032

Identifier: ORPHA:86814
Parent terms: is a Variable age-onset epilepsy syndrome; is a Primary myoclonus; is a Adolescent-onset epilepsy syndrome
